MLN-2704
Homo sapiens, Harmonizome dataset DGIdb Drug Targets 2026

Link: https://dgidb.org/results?searchType=drug&searchTerms=MLN-2704
Set type: drug
Association: protein-drug associations by data aggregation and curation
Measurement: association by data aggregation

Genes (16):
- FOLH1 (folate hydrolase 1)
- TUBA1C (tubulin alpha 1c)
- TUBB2B (tubulin beta 2B class IIb)
- TUBA3E (tubulin alpha 3e)
- TUBA3C (tubulin alpha 3c)
- TUBB4A (tubulin beta 4A class IVa)
- TUBA4A (tubulin alpha 4a)
- TUBB3 (tubulin beta 3 class III)
- TUBB6 (tubulin beta 6 class V)
- TUBB8 (tubulin beta 8 class VIII)
- TUBA1B (tubulin alpha 1b)
- TUBB4B (tubulin beta 4B class IVb)
- TUBA1A (tubulin alpha 1a)
- TUBB2A (tubulin beta 2A class IIa)
- TUBB1 (tubulin beta 1 class VI)
- TUBB (tubulin beta class I)
